Organism: Homo sapiens
Source: Enrichr library GO Biological Process 2026
Set type: genes annotated to a Gene Ontology biological process
Resource: http://www.geneontology.org/

Genes (9):
ABCA4 GNA11 GNAQ GNAT1 GNAT3 GRM6 PDE6B RHO RP1

Gene list: Detection of Visible Light (GO:0009584)
